# nephrotic syndrome type 16

Organism: Homo sapiens
Source: Rat Genome Database disease ontology annotations
Evidence codes: IAGP association of genotype and phenotype

A familial nephrotic syndrome that has material basis in homozygous or compound heterozygous mutation in the KANK2 gene on chromosome 19p13.

Genes annotated directly (1):
- KANK2 (KN motif and ankyrin repeat domains 2): IAGP from ClinVar; IAGP from OMIM; IAGP from ClinVar PMID:25741868; 1 more

Identifier: DOID:0080272
Synonyms: nephrotic syndrome 16; NPHS16
Parent terms: is a autosomal recessive disease; is a familial nephrotic syndrome
